Organism: Bos taurus
Source: Gene Ontology annotations
Aspect: biological process
Evidence codes: IEA electronic annotation; ISS sequence or structural similarity

Genes annotated directly (4):
- NLRP5 (NLR family pyrin domain containing 5): involved in, ISS
- OOEP (oocyte expressed protein): involved in, ISS
- PADI6 (peptidyl arginine deiminase 6): involved in, IEA
- TLE6 (TLE family member 6, subcortical maternal complex member): involved in, IEA

GO term: protein storage
The accumulation and maintenance in cells of proteins. Protein reserves can be accumulated during early developmental stages for mobilization and utilization at later stages of development.
Identifier: GO:0140089
Parent terms: is a nutrient storage
